# parasegment 10

Organism: Drosophila melanogaster
Source: FlyBase phenotype annotations (phenotypic class, or the anatomical structure affected)

Embryonic metameric unit comprising the posterior compartment of abdominal segment 4 and the anterior compartment of abdominal segment 5.

Genes whose perturbation gives this phenotype (5):
- Abd-B (Abdominal B): Abd-B<iab8-D6> PMID:16453854; Abd-B<297> (somatic clone) PMID:16453854; Abd-B<iab8-rv5> (somatic clone) PMID:16453854; 40 more
- ftz (fushi tarazu): ftz<13> PMID:8852847; ftz<unspecified>; ftz<11> PMID:8852847
- abd-A (abdominal A): abd-A<M2> PMID:2575516; abd-A<iab3-277> PMID:1680047; abd-A<MX1> PMID:2575516; 7 more
- ftz-f1 (ftz transcription factor 1): ftz-f1<209> PMID:14654217
- eIF4A (eukaryotic translation initiation factor 4A): eIF4A<162-7> PMID:8455559; eIF4A<162-5> PMID:8455559; eIF4A<162-18> PMID:8455559; 1 more

Identifier: FBbt:00000148
Parent terms: is a parasegment
